upper dorsal lateral hypothalamic area
Mus musculus (genes given as human orthologs), Harmonizome dataset Allen Brain Atlas Adult Mouse Brain Tissue Gene Expression Profiles

Set type: tissue
Association: gene-tissue associations by differential expression of gene across tissues
Measurement: gene expression by in situ hybridization

High expression (263):
OTOP3, CPA3, CSRP1, CASP6, ICE2, IGFALS, GRPEL2, TSPAN2, TRPM1, ACTRT3, MYBPH, HTRA4, CLDND2, ASPA, GOLGA7, OPALIN, S100G, ZNF641, IBA57, FRMD8, SYDE1, WNT3A, TECTA, TIPARP, MEIOB,
OLIG1, GPX1, SVOPL, NUBPL, RAB33B, SLC22A15, ACER3, GAMT, SLC44A1, HCRT, BMPER, ABCA9, ADCY10, GPR82, ADAMTS13, ALDH3B1, CERS4, ANKRD22, ODAPH, PPP1R14A, RAB31, RALGDS, SEMA4D, PRSS41, PCDHA1,
CCP110, SOX10, RASSF6, ERGIC2, VMO1, TCF21, WFDC5, GALNT6, RNF122, SIRT2, LRAT, CLIC4, PEX2, MOBP, C6orf15, PAPSS2, NUP210L, FABP4, CDC42EP2, AZI2, VASH2, BPGM, CXCR4, ENPP6, SGK2,
PMCH, ARHGAP23, SOX18, PLEC, GNA12, NAT8, SLC29A3, CDH23, TRIM59, C2CD3, TP73, SAMD5, NMUR1, GSN, CRISP2, PIDD1, HAS2, BACH2, RNASE13, TTYH2, MAPK8IP1, KMT2B, NCAPH, TDRD5, GHRL,
C19orf38, ASPRV1, RTKN, DPT, PHLPP1, IFFO2, PGM5, LMTK1, SLC11A1, OR10V1, AQP5, ERICH6B, LPAR1, TM7SF2, SAP30BP, TESMIN, AMDHD1, TMEFF2, SEMA3C, FAM151B, ALG8, FREY1, ZNF408, CREB5, PAF1,
SLC12A4, ZDHHC9, MRPL52, JAM3, LANCL3, TBC1D22A, SYCE1, ALDOC, ERBB4, MRPL46, OR4K2, BLM, SECISBP2L, FAIM, ITGA1, MARVELD2, ZNF189, SPEM1, TNF, SOWAHD, ANKRD42, CRYAB, RASL12, TOP1MT, GART,
UNC5B, SERINC5, OR1N2, DAAM1, MARCHF3, TNNI1, SCN5A, MAP7, SENP8, NR1I3, ARMC2, RASGRP4, GNAZ, POGLUT2, TMEM217, SLC28A3, EVI2A, HMGCLL1, RBBP9, KDM4D, MRI1, FMO2, PCDHB11, DNAJC13, MCAM,
GLOD4, CADM4, GEMIN5, NUDT7, SV2A, SGK1, GDF2, EIF2B1, LAPTM5, MED29, UCN3, SCIN, KLK12, AGPAT4, IFI44L, MRM2, WIPI1, COPZ2, RAB3D, TMOD2, OR4M1, FLI1, NKAIN2, KCNH6, C9orf85,
XIAP, KPRP, KLHL5, TCERG1, CLDN11, HEPACAM, ADAMTS4, ALK, CLTRN, CYTH2, HIGD1C, RAD51, MYO1D, CENPL, GDAP1L1, ARRDC5, GPR17, GLI3, CSE1L, SMYD1, WDR75, WDR27, TBC1D16, IL18R1, CTPS1,
CRYBB3, NPC2, GJC3, GPR45, RAD54L2, CYB561A3, OR7C1, UROS, FHDC1, LMBR1, ISL1, QKI, RHOH, SCLY, SDK1, ATG4A, NUSAP1, CLDN18, MAP2K6, RASSF10, TAF7L, EPPIN-WFDC6, CSF1, ARRDC3, IL17A,
GNRHR, ZNF112, C8orf74, PPP2R5E, PATE2, IKZF5, ATP8B2, INTS4, MRPS16, RAI14, CD44, MTHFD2L, OTUD7B

Low expression (291):
C5orf63, SMOC2, SLC9A3, PCDHGB1, OR52B2, B3GNT7, GINS3, DNASE1L1, POU2F3, SYT5, OSBPL1A, GLT1D1, RTN4IP1, INTU, ATP7B, MYSM1, LRRC8B, TBC1D8B, SPECC1, GFRAL, LAYN, CXCR2, NIPAL1, HIPK3, ARRDC2,
CASP8, CYP4F2, DTD2, OCEL1, MYRFL, PCDHA2, PPP1R14D, APCS, MAP7D3, CFAP251, PCBD2, BIN3, ADTRP, PCDHAC1, GATA6, MGME1, MEI4, TMPRSS11F, CEP20, RPE65, LY6G5C, HLTF, METTL18, BLZF1, SLC17A4,
TMTC3, CHST14, ZNF780B, METAP1, TIMD4, PEX26, EXOC5, SEMA4C, ARHGAP6, ETFB, UAP1L1, MAP2K2, C10orf62, HSD3B1, LOC100129924, FNDC8, NCF4, IL1R2, CLN8, MYADM, PRDM5, IFT54, C12orf71, KCNQ4, KDM4C,
NFAM1, ANGPTL4, STPG4, OR6B1, BRCC3, UMODL1, TSPYL5, WFIKKN1, ZNF467, PLEK, PLA1A, HECW1, CA5B, IFNK, NRN1L, CLEC16A, MARCHF1, JADE3, COG4, LRRC52, DAO, MINPP1, MYO1E, CNKSR2, KRT39,
GPR180, FUT4, NUBP2, ZNF367, REM1, TESPA1, CLEC5A, GATA4, ZDHHC1, EXOC4, CFAP97, PGGT1B, ZDHHC16, ROCK1, SPOPL, SYCP3, GPR87, HYLS1, KCNU1, AK8, OR2C1, ZNF652, PIKFYVE, CEACAM19, FPGT,
HYKK, FOXK2, PLK5, FAM174A, HDAC4, OR1D2, GLYCTK, GRIK4, FANCC, DUOXA2, FASTKD5, CTLA4, SPZ1, OSTN, WNT7A, SLC7A13, OR4B1, RABGAP1, FBXO47, MMP28, CD7, SNIP1, MMP20, SH2D4B, PGC,
NADK, CEL, STAG1, FUNDC1, PRR23A, MXD1, GARIN5A, LOC100129520, PHF7, FSIP1, DNAH9, CCDC57, EEF1D, CLDN22, TBX22, COL5A3, SUOX, MPP7, YTHDF2, TMEM95, FTH1, RBAK, UTP4, GIMAP4, GIPC2,
RILPL2, FAM8A1, NAA15, PRPSAP1, NUFIP2, CFAP300, OLR1, TAS2R4, PIGC, NUFIP1, SLC22A16, GPR160, CD3G, IRF4, CYP2C18, ANXA4, SLC13A2, TRIM10, XTBD1, LOC102723899, SCARF2, DPM2, BRD10, GASK1B, ZNF446,
SLC35D1, CSPP1, ENDOV, CHMP2B, PPP4R3B, CABCOCO1, MBD2, CCDC28B, TUBGCP4, SPRY1, VRTN, ARHGAP15, PRDM10, CNOT4, SLC22A2, CFLAR, FOXN4, NFIB, LRRC14B, SLAMF9, QTRT1, LACTB, SH2D1A, VPS13B, NECAP2,
TYW3, SLC6A14, GML, UTP3, GPAM, DHPS, COL5A1, TMEM117, RAD50, NR1D1, EIF3K, CASP2, VPS36, TTC38, TMEM150C, ITGA8, DDR2, DGKE, PELI2, RBM15, SNTB2, SHLD1, HSD17B14, ZSCAN30, SCAMP4,
DDX10, CAMKK2, DENND3, TSEN15, ABCA6, ADAMTS12, LYPLAL1, CCL3L3, FDXACB1, PRAM1, AARD, MLF1, ASB5, IHO1, DLC1, CHTF18, DUSP4, TRMT11, TUBD1, LAMTOR3, DPP8, ZNF18, APOL2, RNF41, FCHO2,
NEURL1, FAM169A, POLH, ARHGEF28, SOWAHB, EMC10, APOBEC4, CTSK, DPP3, KLHL34, SH3GL1, GDF9, RNF144A, SLC16A9, DNAAF2, TVP23B
